telencephalon roof plate
Mus musculus, Alliance of Genome Resources curated wild-type expression

Identifier: EMAPA:16657
Parent terms: is a forebrain roof plate; part of telencephalon
Aspect: anatomical structure

Genes expressed here (11):
- Dmrta2 (doublesex and mab-3 related transcription factor like family A2): (TS20, RNA in situ) PMID:41630050
- Emx2 (empty spiracles homeobox 2): (TS15, RNA in situ) PMID:12361972
- Fgf8 (fibroblast growth factor 8): (TS15, RNA in situ) PMID:10882526; (TS15, RNA in situ) PMID:7768185
- Fstl1 (follistatin-like 1): (TS15, RNA in situ) PMID:19595790
- Hsf2 (heat shock factor 2): (TS15, RNA in situ) PMID:9122205
- Mtcl1 (microtubule crosslinking factor 1): (TS15, RNA in situ) PMID:14613977
- Nog (noggin): (TS15, RNA in situ) PMID:8575293; (TS15, RNA in situ) PMID:10409502
- Pax6 (paired box 6): (TS15, RNA in situ) PMID:12361972
- Ptprm (protein tyrosine phosphatase receptor type M): (TS15, knock-in reporter) PMID:12895029
- Rfx4 (regulatory factor X, 4 (influences HLA class II expression)): (TS15, RNA in situ) PMID:12925582
- Rspo1 (R-spondin 1): (TS15, RNA in situ) PMID:17035101
